Myeloid cell, Spleen, Breast Cancer
Mus musculus, CellMarker 2.0

Cell Ontology: CL:0000763
Papers: SPARC Is a New Myeloid-Derived Suppressor Cell Marker Licensing Suppressive Activities. Frontiers in immunology 2019 (PMID 31281314)
Tissue: Spleen
Condition: Breast Cancer

Marker genes (2):
- Gsr (glutathione reductase): reported as Gr-1; experiment (PMID 31281314)
- Ly6c1 (lymphocyte antigen 6 family member C1): reported as Ly-6C; experiment (PMID 31281314)
